# Dendritic cell, Liver, Hepatocellular Carcinoma

Organism: Homo sapiens
Source: CellMarker 2.0
Tissue: Liver
Condition: Hepatocellular Carcinoma

Marker genes (6):
- CD1E (CD1e molecule): experiment (PMID 32269054)
- CLEC10A (C-type lectin domain containing 10A): experiment (PMID 32269054)
- CLEC4C (C-type lectin domain family 4 member C): experiment (PMID 32269054)
- CLEC7A (C-type lectin domain containing 7A): experiment (PMID 32269054)
- CLIC2 (CLIC family member 2): experiment (PMID 32269054)
- WFDC21P (WAP four-disulfide core domain 21, pseudogene): experiment (PMID 32269054)

Cell Ontology: CL:0000451
Papers: Early Hepatic Lesions Display Immature Tertiary Lymphoid Structures and Show Elevated Expression of Immune Inhibitory and Immunosuppressive Molecules. Clinical cancer research : an official journal of the American Association for 2020 (PMID 32269054)
